Organism: Homo sapiens
Source: Harmonizome dataset GO Biological Process Annotations 2025
Set type: biological process
Association: gene-biological process associations from curated gene annotations
Measurement: association by literature curation

Genes (9):
BTG1, IER3IP1, STK17A, TP63, GAS6, BCL2L11, STK17B, SFRP1, PRDM11

Gene set: regulation of fibroblast apoptotic process
Any process that modulates the frequency, rate or extent of fibroblast apoptotic process. (Gene Ontology, GO_2000269)
Link: http://amigo.geneontology.org/amigo/term/GO:2000269
